Organism: Homo sapiens
Source: Gene Ontology annotations
Aspect: molecular function
Evidence codes: IBA biological aspect of ancestor; IDA direct assay; IEA electronic annotation; IMP mutant phenotype; TAS traceable author statement

Genes annotated directly (12):
- ACP1 (acid phosphatase 1): enables, IEA
- DUSP22 (dual specificity phosphatase 22): enables, IDA (has input PTK2) PMID:20018849
- PTPN1: enables, IBA
- PTPN11: enables, IMP PMID:10655584; IDA (has input SPRY1) PMID:16481357; IDA PMID:20170098; IDA (has input CD247; part of negative regulation of T cell receptor signaling pathway; part of negative regulation of T cell activation) PMID:32184441; 4 more
- PTPN12: enables, TAS PMID:8454633; IEA
- PTPN18: enables, TAS PMID:8950995; IEA
- PTPN2: enables, IBA
- PTPN22: enables, IEA
- PTPN4: enables, TAS PMID:1648233; IEA
- PTPN6: enables, IBA
- PTPN7: enables, TAS
- PTPN9: enables, TAS PMID:1557404

GO term: non-membrane spanning protein tyrosine phosphatase activity
Catalysis of the reaction: non-membrane spanning protein tyrosine phosphate + H2O = non-membrane spanning protein tyrosine + phosphate.
Identifier: GO:0004726
Parent terms: is a protein tyrosine phosphatase activity
